# MP_DECREASED_IGG2B_LEVEL

Organism: Mus musculus
Source: MSigDB 2026.2.Mm, Mammalian Phenotype Ontology

less than normal immunoglobulin class G2b level

Members (68):
Adgrg3, Aicda, Atm, Avpr1a, Bach2, Card11, Cd180, Cd19, Cd209a, Cd28, Cd40, Cd40lg, Cd79a, Cd83, Cr2, Dll1, Ercc6l2, Fcer1g, Fcer2a, Fpr2, Gcnt3, Gimap5, Hoxc4, Icos, Icosl,
Ifng, Ighd, Ighm, Igll1, Ikzf3, Il17a, Il21r, Il6st, Itfg2, Itpkb, Klra8, Lig4, Ly86, Map3k14, Map4k3, Mbl1, Myd88, Nedd4, Nfatc1, Nfkb2, Nfkbia, Pax5, Pik3ap1, Pik3cd, Pou2af1,
Pvr, Rbm4, Rel, Rif1, Rnf8, Sh2d1a, Sh2d3c, Smc6, Spib, Sppl2a, Syk, Sytl1, Tarm1, Tnfaip8l2, Tnfrsf13c, Tnfsf15, Vav2, Zfp574

Exact source: MP:0008497
